# MAOB

Organism: Homo sapiens
Source: miEAA, miRTarBase mature

microRNAs (23):
hsa-miR-124-5p hsa-miR-1290 hsa-miR-2114-5p hsa-miR-3153 hsa-miR-3167 hsa-miR-335-5p hsa-miR-361-3p hsa-miR-4426 hsa-miR-4647 hsa-miR-4662b hsa-miR-4668-5p hsa-miR-4786-3p hsa-miR-5004-3p hsa-miR-5010-3p hsa-miR-554 hsa-miR-5588-3p hsa-miR-6124 hsa-miR-6134 hsa-miR-628-5p hsa-miR-671-5p hsa-miR-6733-5p hsa-miR-6739-5p hsa-miR-876-5p
